COPZ2 (Homo sapiens): relations recorded in curated interaction databases

COPZ2 interacts with ARCN1 (BioGRID/HPRD) [PMID 8940050, 33961781]; ATF2 (BIND) [PMID 15546613]; BCL6 (BIND) [PMID 15531890, 15577913]; COPA (BioGRID) [PMID 33961781]; COPB1 (BioGRID/HPRD) [PMID 10982407, 33961781]; COPB2 (BioGRID/HPRD) [PMID 10982407, 33961781]; COPE (BioGRID) [PMID 33961781]; COPG1 (BioGRID/HPRD) [PMID 10921873, 10982407, 11056392, 14729954, 33961781]; COPG2 (HPRD) [PMID 11056392]; CTNNB1 (BIND) [PMID 15304487]; E2F1 (BIND) [PMID 10766737, 11799066, 11799067]; E2F2 (BIND) [PMID 10766737]; E2F3 (BIND) [PMID 10766737]; E2F4 (BIND) [PMID 10766737, 11799066, 11799067, 15525513, 15782160]; ESR1 (BIND) [PMID 15304487]; ETS2 (BIND) [PMID 12637547]; ETV3 (BioGRID) [PMID 33961781]; HSPA9 (BioGRID) [PMID 33961781]; JUN (BIND) [PMID 15546613]; MBD2 (BIND) [PMID 14633992]; NCOA3 (BIND) [PMID 15788656]; NCOR1 (BIND) [PMID 15531890, 15788656]; NCOR2 (BIND) [PMID 15531890]; RBL2 (BIND) [PMID 10766737, 15525513, 15861133]; RDH13 (BioGRID) [PMID 33961781].
COPZ2 interacts with SNX17 (BioGRID) [PMID 33961781]; SRC (BIND) [PMID 15788656]; SWSAP1 (IntAct) [PMID 31665741]; TAF1 (BIND) [PMID 15988478]; ZMPSTE24 (BioGRID) [PMID 33961781].
COPZ2 is in a complex with ARCN1 (IntAct) [PMID 14681455, 14729954, 17360540, 33378371]; COPA (IntAct) [PMID 14681455, 14729954, 17360540, 33378371]; COPB1 (IntAct) [PMID 14681455, 14729954, 17360540, 33378371]; COPB2 (IntAct) [PMID 14681455, 14729954, 17360540, 33378371]; COPE (IntAct) [PMID 14681455, 14729954, 17360540, 33378371]; COPG1 (IntAct) [PMID 14681455, 14729954, 17360540, 33378371].